Organism: Drosophila melanogaster
Source: Gene Ontology annotations
Aspect: biological process
Evidence codes: IMP mutant phenotype

Genes annotated directly (3):
- mir-263b (mir-263b stem loop): involved in, IMP PMID:31426557
- park (parkin): involved in, IMP PMID:28435104
- Pink1 (PTEN-induced putative kinase 1): involved in, IMP PMID:28435104

GO term: positive regulation of locomotor rhythm
Any process that activates or increases the frequency, rate or extent of locomotor rhythm.
Identifier: GO:1904061
Synonyms: up regulation of locomotor rhythm; up-regulation of locomotor rhythm; upregulation of locomotor rhythm
Parent terms: is a positive regulation of circadian rhythm; is a positive regulation of behavior; is a regulation of locomotor rhythm
Regulates: positively regulates locomotor rhythm
